Organism: Mus musculus
Source: DIANA-TarBase v9

Targets supported by HITS-CLIP (5):
Dynlt3, Chpf, Ggnbp2, Nkap, Fasn

microRNA: mmu-miR-7080-5p
